# lysophosphatidic acid phosphatase activity

Organism: Arabidopsis thaliana
Source: Gene Ontology annotations
Aspect: molecular function
Evidence codes: IBA biological aspect of ancestor; IDA direct assay; IEA electronic annotation

Catalysis of the reaction: lysophosphatidic acid + H2O = phosphate + monoacylglycerol.

Genes annotated directly (1):
- NPC3 (non-specific phospholipase C3): enables, IDA PMID:20045079; IEA; IBA

Identifier: GO:0052642
Synonyms: 1-acyl-sn-glycerol 3-phosphatase activity; 2-lysophosphatidate phosphatase activity; LPA phosphatase activity; lysophosphatidate phosphatase activity
Parent terms: is a phosphatase activity
